Organism: Homo sapiens
Source: ChIP-Atlas target genes
Method: ChIP-seq peaks within 1 kb of the transcription start site, averaged over public experiments; at most 1,000 genes are listed

Genes ranked by mean peak score (1000):
SPATC1L, ACAP2, LAMP1, PKNOX1, FBH1, ANKRD16, SLC7A5, MKNK2, LRRC37A3, COA8, BAG5, VIM, FAM53C, CDC25C, TAF4, NBPF1, UNK, FAM43A, GET4, FLOT1, TRIM28, UBE2S, PTMS, AK2, SP2,
GOLGA8A, MTRFR, CALM1, MANF, EIF4A3, KDM4B, ZMYM2, CLCN7, CCN2, PARL, TOB1, LRRC59, OGDH, AMDHD2, SOCS1, CCN1, RPS29, TRAF2, PIK3CB, HNRNPAB, PSMD2, PON2, GALNT10, HNRNPL, LDHA,
CNOT6, CD44, YWHAH, EEF1AKMT4-ECE2, EEF1AKMT4, ALG3, TSR3, GNPTG, DBR1, PYGO2, LOC101928120, RTF2, ZMYM5, ZNF148, IBA57, RFX1, C5orf24, ZNF384, ZNF639, PHLDB2, CZIB, COQ2, HEXD, ATXN2, H6PD,
RP9, DNAJC25-GNG10, DNAJC25, HHIPL1, CCDC85C, WDR54, PRKACA, GATAD2A, C2orf81, FPGS, PFKFB3, PBRM1, GNL3, IQCH, CHCHD6, AAGAB, SIK3, SENP5, LRCH3, BASP1, CCDC88A, SNRNP70, ARHGAP29, THBS1, RNF220,
GTF2IRD2B, RNPS1, DCP1B, KMT5B, SPG21, RPLP1, TUBB3, UBC, ALG1, PSMC5, FTSJ3, SLC20A1, UAP1, H2BC21, H2AC21, H2AC20, FITM2, RAP2B, KCNAB2, CSRNP2, FAM174C, CASC3, RABEP1, SLC35B2, XPC,
LSM3, CCDC85B, ANO10, ABHD5, EPHA2, RASA2, DPY19L4, ZNF687, PKIG, SLC35A5, ATG3, POR, C21orf91, ZC3H12A, SMG5, ZCWPW1, MEPCE, DCAF8, ARMC9, PCCB, HAPSTR1, NSFL1C, MCOLN1, VPS36, MGRN1,
RNF135, ANXA2, SLC25A4, MARCHF8, DAPK3, PSMD12, FOCAD, DGAT1, NDST2, AKIRIN1, SNAPC5, ERRFI1, PPP5D1P, CALM3, DMWD, AP5Z1, NCOA5, INO80, MRTFA, SMKR1, SLC25A33, FASTKD4, FMNL3, AGK, SDC4,
NPL, EXT1, PARK7, E4F1, TSPAN10, NPLOC4, ZCCHC14, CSNK1D, POLR2C, ATG9A, ANKZF1, WDR53, FBXO45, UQCRC1, GCN1, NCBP2AS2, NCBP2, PET117, KAT14, ZFAND5, PAXIP1, SURF6, MCU, GRAMD1C, MDM4,
DNPH1, B9D1, MYL12B, OSBPL2, FAM3C, B3GALT4, TXNRD3, DYNC2H1, RAC1, MRPL40, HIRA, TMSB10, PHF20, ERN1, ATP13A3, RPS3, DYNLT2B, HECTD1, TCF3, NOM1, LUC7L, POLI, POLG, PNP, CENPBD1P,
TMEM160, STX18, PPP1R2, NT5DC3, CFL1, USP31, ATR, NUP188, DOLK, TTC17, C1QBP, BRD3OS, NXF1, EPHB2, DISP3, NUDT3, GNAI2, JPT1, SETX, PRRC2B, RPAP2, IDI1, GSTA4, GLMN, EPM2A,
PRKRA, PJVK, JPT2, PLAG1, CHCHD7, ST3GAL3, GADD45A, POLR2J3, UBQLN1, ZNF497, SPIN1, NFKBIZ, HEXA, ELAC1, TMX4, INTS15, TRDMT1, PITRM1, ADPRS, GTF2A1, UBE2O, SLC25A42, HLCS, EDC4, CLU,
ATP1B3, AANAT, RCC1L, PEX39, UBE2Z, TSN, ATP6V0C, POLR3D, NABP1, SRRM2, PLPBP, RAB22A, POMZP3, PHLDA1, GTF2H3, EIF2B1, HMCES, DOHH, FOS, NUCB2, MFSD1, ZNF341, RPLP0, TULP3, ARL5A,
RFC2, PRKCE, MIEN1, CAPZB, FAM227B, DTWD1, ICE1, ACSL3, PPIB, ZC3H6, YWHAQ, ZMAT3, MYLIP, EGLN1, LMTK2, TM9SF3, PAK2, MTHFS, MCC, CDC73, RAB6B, UBE2D3, PSMG1, RABGEF1, ZSWIM7,
UBXN2B, TTC19, CFAP54, LOC112694756, UGP2, TUBB2A, SSU72, HDGFL2, XPO4, BRIX1, SRD5A3, MRPS35, FAM162A, MIX23, TRA2B, FRA10AC1, ZC3H10, FASN, LOC102724594, U2AF1, RPAP3, TRMT6, MCM8, ING5, UTP4,
DERPC, CHTF8, BCL7B, ATP13A1, UBE2V2, AKAP8, PRDM10, ICE2, SYT5, SSBP2, PROS1, DYNC2I1, QRICH1, GNB4, VPS29, RPN2, RAD9B, MROH8, MET, FBXO31, RAB11FIP2, AMACR, STAG1, MAP1LC3B, CCDC107,
ZBTB45, TFRC, NOCT, GTF3C6, SOD2, MRPL21, IGHMBP2, LRRC58, CRLF3, TXNDC15, HEMK2, GPS2, DYNLT2, SRXN1, HGSNAT, ERMARD, CNBP, CD47, TRAF6, RAG1, RAD23A, HMGB1, FUS, BMAL1, RUVBL1,
EEFSEC, ZDHHC3, NDUFAF6, EXOSC7, CEP63, ANAPC13, GTF2H2C_2, GTF2H2C, FAN1, TOMM22, SLC25A15, ICMT, RPS19, MCCC1, FKBP5, DGCR8, NUB1, CHAMP1, TMEM41A, PYURF, PIGY, KIF5B, HERC3, DENND6A, PAK4,
TLCD1, NUBP1, DTWD2, TSPAN4, POLR2L, MLLT1, MAK16, EEF1AKMT2, TMEM222, APPL2, SLC39A13, FBXO30, RNASEH2C, CTNNB1, B4GALT7, TUBGCP5, OSCP1, NLK, MYG1, FAM241A, EIF2D, DEDD, COTL1, MICU2, EPN1,
TARS3, SLC39A10, DAGLA, TRIP13, STMP1, GAPDH, ERCC1, BRD9, MAPK8IP3, GTF2E2, MOB3A, IZUMO4, COPS7B, YRDC, MRTO4, EMC1, C1orf122, WIZ, SESN1, CLYBL, WDR82, WDR81, DNAJC10, ANKRD40, FTH1,
FDX1, ARMH3, TBC1D31, PKM, MSRB2, GEMIN7, ACTN4, TACC1, D2HGDH, MTCH1, GPCPD1, FSCN1, EIF5, EIF4H, EFNB2, TMEM248, ZNF574, KATNBL1, MTCH2, ELF2, C18orf32, TRAPPC2L, RAD54L2, PDHB, GMDS,
GALNS, TMEM35B, NOL7, MCUR1, WASHC4, NRF1, METTL9, XTBD1, ODC1, SPOUT1, SLC35E2B, SUMF2, NAGK, TBL3, MAPK6, ATF3, ARHGAP35, OTULIN, LPIN1, DNAJB1, COQ9, CIAPIN1, ZNF470, HIBADH, TERF2,
DYNC1LI2, CMBL, ASPSCR1, ALG6, LRBA, ATP5F1A, TSEN15, SIRT1, R3HDM2, HSP90AA1, DYNLL2, NOMO2, KLF6, UBAP1, TPM1, CCDC102A, PGBD2, PCIF1, MTMR2, KLF7, ELOB, DUSP5, CDV3, ANKRD54, SPRY2,
COMT, AP1S1, TMEM223, PHF21A, KMT2A, BTBD1, NIPSNAP2, NFRKB, DRAP1, CABIN1, C11orf68, TJP2, GJC1, FBXW4, EFR3A, ZC3H3, ACYP2, ZBTB9, MED13L, DTX2, CELF1, ZNF76, HEG1, FAM124A, IMPACT,
PDIA5, BCAR3, ANTKMT, EPHB1, DNAJC11, YEATS2, SPC24, LOC100287896, LIPT2, CFAP221, STX16, SNX14, ATG10, SLC39A14, AGPAT5, STK17A, GARS1, FANK1, FAM168B, DUSP10, DGKH, ZKSCAN2, PFN2, ACOX3, RAVER1,
NIBAN2, FAM81A, ANKRD52, SYNRG, SAR1B, VPS4A, VARS1, ERI3, ZNF609, PDCD2, NECAP2, CFAP43, TOR1A, TNIP2, QSOX2, LZTR1, CAPRIN2, XRN2, BOLA3, RHBDD2, RCC1, PRDM15, MBD4, IFT122, CLPTM1L,
ASH1L, PHLDA3, TRPC1, STEAP2, MVK, SS18L1, RALBP1, PSMA7, PABPC1, KANSL1, ECHS1, PDS5B, HMGCS1, GGA2, EIF1, DPP9, PMPCA, GNAZ, ENTR1, VPS37B, SDCBP, MAPKAPK5, BLOC1S2, ZNF326, TTLL4,
PIGZ, LOC101928764, RAB40C, PTPDC1, POLR2D, HOMER3, CCNJL, ZNF398, HACD2, GID4, ATPAF2, ZXDC, SECISBP2, SEC31A, NFYC, ITGAV, TAF15, STK32C, TIPARP, RUFY1, HMGN1, SMIM10L1, PRH1-TAS2R14, PPAN-P2RY11, PPAN,
ZBTB34, SHCBP1, STXBP5, FAM161B, COQ6, BCAP29, PTEN, PDSS1, KLLN, ETNK1, DNAH14, CCNL1, MTMR10, LGMN, DIDO1, STIP1, NCKIPSD, MTHFD2L, EDF1, TRAPPC3, RLF, BAX, TRIP4, SMG1, PIP4P2,
JOSD1, CFAP263, NCOA6, TATDN2, MCAT, CEP135, MISO1, VPS37C, ORAI2, MAP3K4, NUDT4, EIF3B, WDR90, H3C15, H3C14, PAIP2, MAT2B, KAT6A, HM13, UCHL5, SNX19, SLC44A1, RPL22, RO60, RAB5A,
PLOD2, FARSA, EFHB, SMURF2, SCAF8, PSTK, NOTCH2NLC, MAP7D1, EPB41, ARFGEF2, RUNDC3B, MRPS5, INSIG1, GOLGA3, CEP192, CAB39, TRAP1, TOB2, PGAM5, PDS5A, PCOTH, MIPEP, IL6ST, H2AZ2, AUNIP,
ATP11B, SEMA7A, RPL35, PDIA3, GTF2H2, C15orf61, ARPC5L, ARHGAP22, SOCS3, MPI, LDLRAD3, SRRM3, SIAH2, SART1, RPL3, PUF60, KIF21A, CCDC91, SHOX2, QDPR, HRH2, CITED2, YIF1A, RSAD1, H2BC12,
H2AC12, TNK2, RFX2, R3HCC1, CCNL2, ATRN, KIF1B, FRMD5, C1orf53, UBXN2A, MED23, MACROH2A1, FAM76B, CEP57, WTAP, TTC9C, SPNS1, SFT2D3, PALLD, HNRNPUL2, DLG1, C1orf159, SLC37A3, PTS, MSX1,
MRPS7, GGA3, ENTPD5, BTBD9, BBOF1, SUMF1, SLC61A1, DDX46, CLTB, CCDC137, ZNF594, USE1, TTLL1, TRMU, MRPS24, IDH2, EIF4A2, C8orf33, ANXA7, HEXB, TLN1, RMI2, PPP2R3B, PEX7, NAA60,
ETV3, CREB3, ZNF653, VPS26A, SLC25A32, PAFAH1B2, KPTN, SACK1D, DCAF13, ACTL6A, TMEM181, ALDOA, TMEM39B, STYXL1, SRSF10, MARCHF6, LSM14A, LRRC8A, KYAT1, INO80D, STX6, RFC5, MRPL3, FAM131B, ARL8B,
ZCWPW2, UBAC1, PPIF, AZI2, DCP1A, UCKL1, SYMPK, RHOQ, GFPT2, FOXK2, BUD13, ATP6V1E2, URI1, METAP1, ELAVL1, C10orf143, RABEP2, NUDT16, HAS3, ERBIN, DHRS13, CLN5, RALY, KDM4A, ELK4,
KHDRBS3, KAT5, GNA12, USP13, TM9SF1, TAF5, RCE1, PEAK1, HMG20A, SLC16A1, NUDC, CIRBP, BCAR1, TXN2, SPPL2A, SMYD4, SLC4A7, RPA1, RAD9A, HDAC1, CRLS1, CIZ1, ACTR3B, RBM6, RABL2B,
IFRD2, CEP126, TST, TMTC4, MSL2, MPST, SPRING1, SCRIB, RRP36, RNFT2, PODNL1, DCAF15, ABTB1, SNX25, FAM133B, CFAP97, BBS1, PLK3, ITGB5, GPR157, EVI5L, IFT38, UGCG, HSPA5, TOR2A,
REX1BD, RAD23B, NELFB, GLS, EIF2B5, ZNF248, SORT1, USP25, METTL5, GNB5, ATXN1L, RNF141, PANK2, KPNB1, ESYT2, TSG101, TEX9, SNX5, RFX7, PREPL, MGME1, EXOSC6, CAMKMT, ZNF721, TNFSF9,
POLE4, PIGG, MSANTD2, CDC42SE2, SIRT7, RRP1B, PXT1, KCTD20, IGSF9, HSF2BP, ZFAND4, ZBTB20, MMAA, CLTA, XXYLT1, PRSS23, GSK3A, AGL, ABCB6, TMEM71, TMEM158, SNAP29, SIGMAR1, PI4KA, PHF20L1,
MALT1, AGO3, TAF1B, PREP, NOC4L, GTF3A, GCLM, DDX51, CBR1, USP42, IFT54, RC3H1, RBSN, PTPRD, MAT2A, GLRX2, ARHGAP19, TPRA1, PALM2AKAP2, AFF1, TRIP12, FBXO36, COPS9, ZNF511, TUBGCP2

Factor: NABP2 (nucleic acid binding protein 2)
